neurodevelopmental disorder with microcephaly, cortical malformations, and spasticity
Homo sapiens, Alliance of Genome Resources disease annotations

An autosomal recessive intellectual developmental disorder characterized by developmental delay, microcephaly, impaired speech and ambulation, epilepsy, and cortical malformations, with a relatively wide spectrum of severity ranging from early death to intellectual disability with mild motor impairment, that has material basis in homozygous or compound heterozygous mutation in the TMX2 gene on chromosome 11q12.

Identifier: DOID:0070832
Synonyms: NEDMCMS; VANDERVORE-SCHOT SYNDROME
Parent terms: is a autosomal recessive intellectual developmental disorder; is a microcephaly; is a Muscle Spasticity
Evidence codes: IAGP association of genotype and phenotype

Associated genes (1):
- TMX2 (thioredoxin related transmembrane protein 2): implicated, IAGP
